GO term: ribonucleoside-diphosphate reductase activity, thioredoxin disulfide as acceptor
Species: Candida parapsilosis CDC317
Database: Gene Ontology annotations
Description: Catalysis of the reaction: 2'-deoxyribonucleoside diphosphate + thioredoxin disulfide + H2O = ribonucleoside diphosphate + thioredoxin. Thioredoxin disulfide is the oxidized form of thioredoxin.
Identifier: GO:0004748
Parent terms: is a ribonucleoside-diphosphate reductase activity
Child terms with annotated genes: CDP reductase activity (2)
Aspect: molecular function
Evidence codes: IEA electronic annotation

Genes annotated directly (1):
- RNR3 (Rnr3p): enables, IEA

Further genes annotated to more specific terms (2):
- RNR1 (ribonucleotide-diphosphate reductase subunit)
- RNR21 (ribonucleotide-diphosphate reductase subunit)
